Organism: Homo sapiens
Source: Human Reference Atlas ASCT+B tables
Organ: allen brain
References: Bakken, Trygve E et al. 2021. “Comparative Cellular Analysis of Motor Cortex in Human, Marmoset and Mouse.” Nature 598 (7879): 111–19. https://doi.org/10.1038/s41586-021-03465-8.; https://doi.org/10.1038/s41586-021-03465-8

Gene markers (3):
ADAMTS20, FREM1, MYH11

Cell type: Inh L1 LAMP5 RAB11FIP1, allen brain
Located in: Primary motor cortex
